# erythrocyte development

Organism: Mus musculus
Source: Gene Ontology annotations
Aspect: biological process
Evidence codes: IBA biological aspect of ancestor; IEA electronic annotation; IGI genetic interaction; IMP mutant phenotype; ISO sequence orthology; ISS sequence or structural similarity

The process whose specific outcome is the progression of an erythrocyte over time, from its formation to the mature structure.

Genes annotated directly (35):
- Adgrf5 (adhesion G protein-coupled receptor F5): acts upstream of or within, IGI with Adgrf4 PMID:28806758
- Srf (serum response factor): acts upstream of or within, IMP PMID:20709909
- Ank1 (ankyrin 1, erythroid): acts upstream of or within, IMP (results in development of erythrocyte) PMID:2139228; IMP PMID:23390527
- Sh2b3 (SH2B adaptor protein 3): involved in, IEA; ISO
- Nckap1l (NCK associated protein 1 like): involved in, IEA
- Slc11a2 (solute carrier family 11 (proton-coupled divalent metal ion transporters), member 2): acts upstream of or within, IMP PMID:15849611
- G6pdx (glucose-6-phosphate dehydrogenase X-linked): acts upstream of or within, IMP PMID:14751857; IMP PMID:15271799
- Klf1 (Kruppel-like transcription factor 1 (erythroid)): acts upstream of or within, IMP PMID:15923635; IMP PMID:7753194
- Rps6 (ribosomal protein S6): acts upstream of or within, IMP PMID:17000767
- Dmtn (dematin actin binding protein): involved in, IMP PMID:12011427
- Bcl6 (B cell leukemia/lymphoma 6): acts upstream of or within, IMP (occurs in spleen; results in development of reticulocyte) PMID:15661395
- Abcb10 (ATP-binding cassette, sub-family B member 10): involved in, ISS; IEA; ISO
- Slc4a1 (solute carrier family 4 (anion exchanger), member 1): acts upstream of or within, IMP PMID:17715300
- Hba-x (hemoglobin X, alpha-like embryonic chain in Hba complex): involved in, IBA; IEA
- Med1 (mediator complex subunit 1): acts upstream of or within, IMP PMID:17132730 | involved in, IMP PMID:11724781
- Arid4a (AT-rich interaction domain 4A): acts upstream of or within, IMP PMID:18728284
- Cited2 (Cbp/p300-interacting transactivator, with Glu/Asp-rich carboxy-terminal domain, 2): acts upstream of or within, IMP (occurs in liver) PMID:17644732
- Rhd (Rh blood group, D antigen): acts upstream of or within, IMP PMID:19807729
- Hbb-b2 (hemoglobin, beta adult minor chain): acts upstream of or within, IGI with Hbb-b1 (results in development of erythrocyte) PMID:8524813 | involved in, IBA
- Hbb-bh1 (hemoglobin Z, beta-like embryonic chain): involved in, IBA
- Maea (macrophage erythroblast attacher): acts upstream of or within, IMP PMID:16707498
- Lyar (Ly1 antibody reactive clone): involved in, ISS; IEA; ISO
- Hbb-y (hemoglobin Y, beta-like embryonic chain): involved in, IBA
- Sox6 (SRY (sex determining region Y)-box 6): acts upstream of or within, IMP (occurs in liver) PMID:16462943
- Bpgm (2,3-bisphosphoglycerate mutase): acts upstream of or within, IMP (occurs in spleen) PMID:32966787; IMP (occurs in bone marrow) PMID:32966787 | involved in, ISO
- Hbb-b1 (hemoglobin, beta adult major chain): acts upstream of or within, IGI with Hbb-b2 (results in development of erythrocyte) PMID:8524813 | involved in, IBA
- Hba-a1 (hemoglobin alpha, adult chain 1): acts upstream of or within, IGI with Hba-a2 (results in development of erythrocyte) PMID:7550311 | involved in, IBA; IEA
- Adgrf4 (adhesion G protein-coupled receptor F4): acts upstream of or within, IGI with Adgrf5 PMID:28806758
- Hbq1a (hemoglobin, theta 1A): involved in, IEA
- Jmjd6 (jumonji domain containing 6): acts upstream of or within, IMP (occurs in liver; results in development of erythroblast) PMID:14715629; IMP (occurs in liver; results in development of erythroblast) PMID:15345036
- Hbq1b (hemoglobin, theta 1B): involved in, IEA
- Rhag (Rh associated glycoprotein): acts upstream of or within, IMP PMID:19807729
- Slc25a40 (solute carrier family 25, member 40): involved in, IMP PMID:34707288
- Tmod3 (tropomodulin 3): acts upstream of or within, IMP PMID:24159174
- Gata1 (GATA binding protein 1): involved in, IEA; ISO

Further genes annotated to more specific terms (19):
Pla2g10, Smim1, Klf2, Hdac6, Ercc2, Ntrn4it1, Bap1, Zbtb7a, Rac2, Nemp1, Heatr3, Rac1, G6pd2, Tal1, Bloodlinc, Plek2, L3mbtl3, Hemgn, Diaph3

Identifier: GO:0048821
Synonyms: RBC development; red blood cell development
Parent terms: is a myeloid cell development; part of erythrocyte differentiation
Child terms with annotated genes: erythrocyte maturation (21); enucleate erythrocyte development (9); nucleate erythrocyte development (1)
